Organism: Pseudomonas aeruginosa PAO1
Source: Gene Ontology annotations
Aspect: biological process
Evidence codes: IEA electronic annotation

Genes annotated directly (1):
- PA0760 (hypothetical protein): involved in, IEA

GO term: respiratory chain complex II assembly
The aggregation, arrangement and bonding together of a set of components to form respiratory chain complex II.
Identifier: GO:0034552
Parent terms: is a protein-containing complex assembly
